Relations of Homo sapiens PAK5 in MSigDB transcription factor motif sets, through Pathway Commons

PAK5 has its expression controlled by JUN; LEF1; NFE2; REPIN1; TCF3; TFCP2; TP53.